Cone dysfunction syndrome
Homo sapiens, Enrichr library DisGeNET

Set type: genes associated with a disease
Resource: https://www.disgenet.org

Genes (21):
RPGR, RP1L1, GNAT2, GUCA1A, ERG, CNGA3, MYP1, TULP1, PITPNM3, RPE, GUCY2D, CNGB3, PROM1, RGS9BP, ADGRV1, RPE65, G6PD, USH2A, ATF6, RGS9, XG
